Transcription factor: ST18 (ST18 C2H2C-type zinc finger transcription factor)
Species: Homo sapiens
Database: ChEA3 tissue library, other lower GI
Content: genes co-expressed with the factor in samples of this tissue

Co-expressed genes (300):
BNIPL, RBM22P2, AC083899.1, OPA3, MEMO1, RNASE10, ZNF554, ZNF382, RP11-346I3.2, RP11-358L22.2, KB-1396H2.2, AC074367.1, E2F3P2, C17orf75, KRT8P15, RP11-345J4.5, IGHVII-23-1, PRXL2C, LHFPL4, RP11-429P3.2, CCNB3P1, ABCB5, VPS26AP1, LIN28A, SMAGP,
SLC35E3, C5AR2, GMEB1, DRAXIN, RPS6P20, GNAQP1, SGSM1, YTHDF2P1, EIF4A2P3, CASP14, SNX29P2, FOSL1P1, ETF1P2, CR392000.1, ACTL7B, TRAPPC2, BNIP3P28, AC069542.1, SNRPGP2, PRSS29P, RP11-350D23.4, ATAD3C, CTC-518B2.8, RP11-471G13.2, CYCSP5,
CTD-2313J17.3, MRPS15P1, PYDC1, EIF1P7, AC069154.4, RP11-346J10.3, BTBD7P1, ZIM3, DHX9P1, CYP1A2, LYPD5, CACNG8, ZNF835, FBXO27, AP1M1, METTL2B, CD28, RASEF, RPL5P34, HMGB1P5, ARHGEF38, DNAAF1, RP5-837O21.2, RPL5P17, WHAMM,
RP11-458F8.3, RP11-307A17.2, ZNF567, ZNF283, ZNF556, RNF113B, CROCCP1, SCRG1, CICP27, DDX51, AC004953.1, MRPS17P1, CCL5, ZNF620, CATSPERG, FRG1FP, CCR4, PEX26, CHST12, NOS2P3, RABL2B, RP11-570L14.1, PDE6B, ATP1A4, AC025335.1,
YIPF4, GRAMD2A, ART3, CCDC142, GPAA1P2, RPL32P3, ZSCAN10, RPL19P21, GP6, SCAND2P, ZPR1, RP11-567M21.3, TMPRSS3, CCNG1P1, NMNAT1, GIGYF2, LL0XNC01-221F2.2, MTO1, TMEM105, RP4-569D19.5, BAIAP3, METTL21A, RP11-680G24.4, TCP10L, ADAMTSL2,
STAG3L3, LARP1B, SPRED3, SYTL1, FTLP14, CTD-2319I12.10, ACTG1P9, RP11-34P1.1, RPL10P14, ZNF483, PGAM5, RNFT2, ZNF8, CTC-454I21.3, SPRYD4, GP5, SERPINB10, C15orf40, CTC-543D15.1, AP006285.1, AP006285.2, POLR1C, GFAP, EDN1, ODAD1,
CCL16, RPSAP51, AC074019.2, MYT1L, SYCE2, FO538757.1, ZNF383, AL353898.1, TTYH1, RPL39P5, KBTBD12, UPF2, XPNPEP3, KIN, GFOD2, VMAC, RP11-111M22.2, MTND1P9, STMND1, SPIRE2, TRNAU1AP, CD200, ZNF26, CTB-167G5.6, TMEM266,
MPV17L, PUS1, RSPH3, APOBEC3A, SUN3, SLCO1A2, HEBP2, POLR1G, CBFA2T2, PIGL, LAIR1, RP11-401L13.4, FGF22, TMEM213, RP11-578F21.2, ARGFXP1, EFCAB5, OR1J1, KCNG4, CRLF2, AC110926.4, HNRNPA1P54, EIF5B, CACNA1A, ACOT9,
RP11-385J1.3, AC002985.3, NRDE2, RPS11P6, INSYN1, C1orf167, AHI1, PGBD4, TNFRSF17, CXorf38, DHFR2, CDK11A, OR7D2, TNFSF9, PCNX2, TNFRSF13C, LRRFIP1, RAD51D, GGT3P, ZKSCAN3, MTND4P30, GDPGP1, RP11-804M7.1, RP11-566K19.12, UPB1,
MOBP, AC005262.4, DYNC1I2, DOCK8-AS1, FAM133B, TRIM41, FBXO48, NEUROD2, CAPN12, RNPC3, PABIR3, ORC6, CEP104, OLA1P2, ZBTB8B, KLHL33, RIPPLY3, GFRAL, DNAJC7, PNPT1, TRUB2, RP11-496D1.2, CWC25, SLC25A33, RP11-14I17.1,
CFAP221, LTBR, FUT1, C2CD3, BORCS8, LCMT2, ADAMTSL3, CLEC17A, HRK, CTC-539A10.7, ZC3H12D, ZBTB8A, ARB2A, AAK1, HINFP, DSG3, ANKLE2, CLIP1, REXO1L1P, CCNDBP1, RP5-859M6.1, RP5-1198O20.5, SPATA31A7, RCC2P6, FOXP1,
FRMPD1, SYAP1, RP11-849H4.2, UBE2Q2P1, AICDA, TLCD2, CLPTM1L, SLC4A8, MAP4K2, NAPSA, RTBDN, TRIM16L, IFT54, TIPIN, CDHR4, KCNK6, NDST3, GEMIN6, CTB-159G17.3, CHRNB4, PTCHD1, TMEM130, MAP3K13, MAGI1, MGAT4EP
